Organism: Homo sapiens
Source: ChEA3, ARCHS4 co-expression library
Content: the 300 genes whose expression follows the factor's most closely across public RNA-seq samples

Co-expressed genes (300):
LARP7P3, OR2Z1, RSPH6A, OPN4, REXO1L6P, PPIAP25, CAPN10, ICAM5, ALG1L1P, SH3PXD2B, AFG3L2P1, RAD51AP1P1, PPIAP7, DMWD, PSMD10P3, ALOXE3, DNASE1, TATDN2P1, ELOCP32, C1QTNF7, ANO8, KRT8P46, CACNA1I, RPS15AP38, DPYSL4,
MAP6, PCGF2, RTN4R, PPDPF, ZNF618, MIDN, ELAVL3, TBCK, CNIH2, FAM171A2, ZMIZ2, SLC35A2, C1GALT1P1, ZNF366, ADGRL1, GPC2, NPIPA3, TINCR, UNCX, SCRT1, GOLGA6L4, SSBP3, APC2, CT45A2, LENG9,
MEX3A, KIF5C, HOXC6, PABPN1, EFS, LINGO1, CELF5, RAB11FIP3, ARVCF, GRIN2D, FNDC5, SMARCA4, IRF2BPL, RPL13, NLGN2, CTXN1, SOX12, ZNF48, DTX3, PKD1, ZNRF1, SEZ6L2, RCOR2, ZNF219, CECR2,
EBF3, LSM14B, SLC27A2, PTOV1, DPYSL3, DYNLL2, ZNF671, STMN3, LHX2, MLLT1, COMMD4, NHLH1, GDF11, CHRNE, SBK1, TCAF1, PALM, MATCAP1, ZCCHC3, DDAH2, CACNA1H, BRSK2, GTF2IP1, MARK4, DIRAS1,
MDGA1, B4GALNT4, GDI1, CAMK2N2, AP3D1, ZNF629, ZIC1, LRP3, REEP2, AP2A2, CBX1, CACNG7, PACS2, GPSM1, NKAIN1, ADAMTS7, AGAP1, FBXL19, MAP4K4, MEGF8, SYNGAP1, BASP1, NAT14, SHANK3, RPS24,
PLPPR3, FAF1, ZNF358, NEK4, CELSR3, CHD4, ZSWIM4, PHF21B, ATN1, ATAD3C, FSCN1, SGSM2, INA, AHDC1, MYO1H, RPL17P25, RPL37, EPB41L1, SHC2, MT-ND3, DALRD3, GPR153, TRIOBP, FBRSL1, NYAP1,
MAPK11, ZSCAN18, SINHCAFP3, CELF3, MEX3D, SIX3, GABBR2, ASIC1, TTC23, GOLGA6C, KBTBD11, RABL6, ZFHX2, NRXN2, WFIKKN1, LCMT2, CMIP, WNK2, SEMA6C, EPN1, LMTK3, OBSL1, DAB2IP, IGF2BP2, SIX5,
ARHGEF10L, MYO16, RPS20, GNAS, NEFM, CAMSAP1, AGAP3, TAOK2, KLHL35, FAM219A, SEPTIN3, SALL4P5, CNTN2, VASH1, RAG2, PRRC2B, MTCL1, CBARP, TMEM200B, CACNB3, TSPAN18, PRR36, CNNM2, GNB1, CDC42BPB,
STMN2, SCRT2, CSNK1E, RND2, DCHS1, SMO, LRRC4B, DLGAP4, CNTFR, CDH24, DAGLA, USP9YP16, FAM131B, ANKRD11, BRSK1, ZACN, USP9YP23, UBE2R2, SLC2A4RG, PIP5K1C, HCN4, LHX5, STMN4, PKDCC, DNAJC5,
RERE, PLCG1, MTA1, CT45A3, ANKRD13B, GDAP1L1, KCTD15, DUSP8, CAMTA1, BEGAIN, DNAAF11, KIF26A, LGI4, PTMS, SAMD11, TFAP2A, ACAP3, RTN4RL1, MAB21L3, IER5L, UQCRB, NDN, IGLON5, CTNNBIP1, CARMIL3,
C2CD4C, PRR12, PTPRS, ESRRB, AUTS2, CD276, PPP1R26, ZNF579, DMPK, BCAR1, CACNB1, PPFIA3, TSPAN9, EVI5L, PGP, PCBP4, IGDCC3, MAP1B, PIK3R2, DND1, MAPK8IP3, UCHL1, TP53I11, TIGD5, MAPK8IP1,
MT-ATP6, MT-ND6, STAG2, CBX2, TUBB2B, MRGBP, TMEM121B, KCNQ2, NCAM1, RIMS3, HS6ST1, LRRC55, MTCL2, HES4, SKI, NACC1, GRIK5, MPP3, AFDN, ZNF205, ROBO3, BAG6, GMFB, MYT1, NSUN5P2

Transcription factor: ZBTB46 (zinc finger and BTB domain containing 46)
